chronic myelomonocytic leukemia
Caenorhabditis elegans, Alliance of Genome Resources disease annotations

A chronic leukemia characterized by monocytosis, increased monocytes in the bone marrow, variable degrees of dysplasia, but an absence of immature granulocytes in the blood.

Identifier: DOID:0080188
Synonyms: chronic myelomonocytic leukemias
Parent terms: is a chronic leukemia; is a myelodysplastic/myeloproliferative neoplasm; is a myeloid leukemia
Evidence codes: IEA electronic annotation

Associated genes (3):
- jmjd-3.2 (JmjC domain-containing protein): implicated via orthology, IEA based on Kdm6a (Mmu)
- mes-2 (Histone-lysine N-methyltransferase mes-2): implicated via orthology, IEA based on EZH2 (Hsa)
- utx-1 (JmjC domain-containing protein): implicated via orthology, IEA based on Kdm6a (Mmu)
